# UFM1 conjugating enzyme activity (GO:0061657)

Organism: Mus musculus
Source: miEAA, GO Annotations indirect mature

microRNAs (1):
- mmu-miR-15a-5p
